Set: DANG_PANCREAS
Species: Homo sapiens
Database: Harmonizome dataset CCLE Cell Line Proteomics
Description: Pancreatic Adenocarcinoma cell line (Cancer Cell Line Encyclopedia)
Link: https://depmap.org/portal/cell_line/DANG_PANCREAS
Set type: cell line
Association: gene-cell line associations by differential expression of genes across cell lines
Measurement: protein expression by mass spectrometry

Genes (361):
SNX5, PPM1L, RETREG2, SLC44A1, ERICH5, PAXBP1, RARS2, DHRS3, ATR, BAG5, RPL9, NSUN3, RICTOR, UBAP2L, WBP2, ICE2, OCRL, NAB2, KIDINS220, IKBIP, POLR3F, CDCA8, COA5, PANK4, RHOT2,
CTNNBIP1, GBE1, COPS5, ADGRL2, RNPS1, MAN2A1, RPS8, JAGN1, RFC5, CYB5R1, TJAP1, USP47, PRKACB, DHX34, CLDN3, ELMO1, CD74, OPHN1, HGH1, TGFBI, SLC30A1, HEATR3, DDX1, VSIG10, UBLCP1,
IREB2, SERPINH1, EIF4G1, RPL27, UBR1, TTC38, FASTKD2, UBR2, LRCH1, TMEM115, YWHAZ, VPS50, DDX39A, TDG, POLG, SYNPO2, GGH, MTCH2, TM7SF2, ATP7A, MRPL20, AK2, IQGAP2, CLDN7, TDRKH,
MED26, COPZ2, MTX3, PARP14, LETMD1, CELSR2, ACTL6A, ZNF580, DYNC1I2, TBCE, RCOR2, STXBP3, FABP4, TEX10, OXSM, HNRNPA3, RBM15B, PNKP, RPS3, NAAA, PALM, RMI2, METAP2, STARD3, PARP10,
AKAP13, SLC2A6, YME1L1, SKI, RFC3, PLCB4, PHLDA3, PKP2, SMC5, MAP2K2, MTHFD2, STK38, TBC1D10A, BAZ2A, HPS4, TICAM2, SUCLG1, LARP7, MRPS15, SHARPIN, TOR3A, ZFYVE26, COX15, RAB2A, ACSF3,
IGBP1, CHTF8, SSB, SLC12A9, MBNL1, TNRC6C, NDC1, CMTR1, FAM91A1, VTN, EXOG, NADSYN1, CCT2, METTL5, TRIQK, MTFMT, UBE2D4, TREX1, PRPF38B, DOCK7, STEAP1, ATP13A1, MLLT11, SATB2, MED16,
GSTM3, CENPB, MRPL16, PLCB3, TMPRSS4, ULK3, KCTD3, CRIM1, XTBD1, DHFR2, DOCK1, EFHD2, NANS, GSTM4, RAP1GDS1, SAC3D1, COG7, BRPF1, BOLA2, NACC2, HIVEP2, COQ7, HNF1A, CHEK1, AGR3,
STK36, TSR1, CA9, MAN2B2, MTCL2, XPC, GSTZ1, ZC3HAV1L, MICU1, POLG2, LRWD1, DDX59, ELL, MYC, RAB11FIP1, COX6C, SEC16A, BCL11A, TCF25, KRT6A, PAICS, KIAA2013, SUDS3, ZNF326, INTS4,
SCD, MIPEP, DMXL1, TSLIG1, NCAPG2, ATP6V1B2, MICAL2, KRR1, FHIP2A, ZSCAN21, ACSM3, NAA25, PCK2, SNX27, LIN54, ALDH5A1, THUMPD3, NONO, ITGBL1, PDCD6, NUFIP2, RPS10, SLC35A3, KRT9, MRS2,
UTP25, CHUK, PEX1, MED14, PRCC, PARS2, CCDC117, PMS2, ARFRP1, L3MBTL2, CDC27, LTBP1, CNOT9, CISD1, AHNAK, TRAK2, NDUFA9, PCBP4, PSMC5, RWDD4, RHBDD2, H4C1, FAHD2B, NQO1, BPNT1,
PPP2R3C, MYO19, KIF5A, TP53BP1, DPYSL4, SMYD2, NDUFB9, ATP23, CHMP2B, KRT82, INTS3, STX6, DCTN4, SCP2, STMN1, SNRNP40, ECM1, HOGA1, KIF20B, IRAG2, SUGP2, POFUT1, MARVELD3, GTPBP6, ERCC2,
FOXE1, CHAF1B, SERBP1, RBPJ, CCAR1, LYN, PTRHD1, BPTF, UTP15, CCDC167, IMMT, GPX8, FBXO7, UVRAG, MYBBP1A, ATOX1, STX4, NFE2L1, DDX51, MTOR, FCF1, TIMP1, GLB1, CENPC, MEAF6,
CD38, HLA-C, HNRNPA1, BCAS1, KIN, RABL3, ILF3, USP6NL, TRIM2, INCENP, ZFYVE1, AFF4, SPTAN1, FN3KRP, MTHFD1L, ADAM9, FZD7, IGKC, TBK1, SLC25A12, ROGDI, PTPRG, KSR1, PLRG1, SLC39A1,
EDEM3, FMR1, PAK1IP1, EVC2, ZMYM3, PPP3R2, C18ORF21, UBTF, PDXK, EGLN1, IFI27L2, PRKCSH, ITPR1, TRAPPC2, FMNL2, LLGL1, COG5, SPTLC1, ERG28, SHMT1, LSG1, GNB4, SPC24, SOD2, RPS26,
SYNJ2BP, STAT5B, AGTRAP, DKK3, ATP6AP1, PDRG1, AHNAK2, MTMR1, MTERF3, HACL1, PIP4K2B
